peptide histaminyltransferase activity
Sus scrofa, Gene Ontology annotations

Catalysis of the reaction: histamine + L-glutaminyl-[protein] = 5-histaminyl-L-glutamyl-[protein].

Identifier: GO:0120299
Parent terms: is a acyltransferase activity, transferring groups other than amino-acyl groups
Aspect: molecular function
Evidence codes: IEA electronic annotation

Genes annotated directly (1):
- TGM2 (transglutaminase 2): enables, IEA
